Organism: Homo sapiens
Source: Enrichr library Virus-Host PPI P-HIPSTer 2020
Set type: human proteins that interact, or are predicted to interact, with a virus or viral protein
Resource: http://phipster.org/

Genes (14):
YWHAG, YWHAQ, YWHAE, YWHAH, YWHAB, SFN, YWHAZ, CTNNB1, GRB2, BRCA1, STAT3, NPM1, SRC, STAT1

Gene set: Human bocavirus isolate SH3 VP2
